Organism: Xenopus laevis
Source: Alliance of Genome Resources disease annotations
Evidence codes: IEA electronic annotation

Associated genes (1):
- rbm12.L (RNA binding motif protein 12 L homeolog): implicated via orthology, IEA based on RBM12 (Hsa)

Disease: schizophrenia 19
A schizophrenia that has material basis in heterozygous mutation in the RBM12 gene on chromosome 20q11.
Identifier: DOID:0080281
Synonyms: RBM12-RELATED CONDITION; schizophrenia 19 with or without an affective disorder; SCZD19
Parent terms: is a schizophrenia
